PAN complex
Mus musculus, Gene Ontology annotations

A complex that possesses poly(A)-specific ribonuclease activity; catalyzes the message-specific shortening of mRNA poly(A) tails. Contains at least two subunits, known as Pan2p and Pan3p in Saccharomyces.

Identifier: GO:0031251
Synonyms: poly(A) nuclease complex
Parent terms: is a exoribonuclease complex; part of cytoplasm
Aspect: cellular component
Evidence codes: IBA biological aspect of ancestor; IEA electronic annotation; ISO sequence orthology; ISS sequence or structural similarity

Genes annotated directly (2):
- Pan2 (PAN2 poly(A) specific ribonuclease subunit): part of, IEA; ISS; IBA; ISO
- Pan3 (PAN3 poly(A) specific ribonuclease subunit): part of, IEA; ISS; IBA; ISO
